# Glycerophospholipids

Organism: Homo sapiens
Source: Enrichr library PhenGenI Association 2021
Set type: genes mapped to variants associated with a trait
Resource: https://www.ncbi.nlm.nih.gov/gap/phegeni

Genes (14):
- NPIPA5 (nuclear pore complex interacting protein family member A5)
- EIF2S2P1 (eukaryotic translation initiation factor 2 subunit 2 beta pseudogene 1)
- HMGN2P14 (high mobility group nucleosomal binding domain 2 pseudogene 14)
- ELOVL2 (ELOVL fatty acid elongase 2)
- MIR3180-4 (microRNA 3180-4)
- FADS2 (fatty acid desaturase 2)
- MYRF (myelin regulatory factor)
- PKD2L1 (polycystin 2 like 1, transient receptor potential cation channel)
- TMEM258 (transmembrane protein 258)
- PA2G4P2 (proliferation-associated 2G4 pseudogene 2)
- SPTLC3 (serine palmitoyltransferase long chain base subunit 3)
- TMEM229B (transmembrane protein 229B)
- PDXDC1 (pyridoxal dependent decarboxylase domain containing 1)
- FADS1 (fatty acid desaturase 1)
